Gene list: PMC10067040-CAM4-12-6488-s001.docx-0-ABL1 ABL1
Species: Homo sapiens
Database: Enrichr library Rummagene kinases
Study: PMC10067040
Set type: gene sets mined from supplementary tables of open-access papers
Resource: https://rummagene.com/

Genes (79):
- ACVR1B (activin A receptor type 1B)
- AKT1 (AKT serine/threonine kinase 1)
- AKT2 (AKT serine/threonine kinase 2)
- AKT3 (AKT serine/threonine kinase 3)
- ALK (ALK receptor tyrosine kinase)
- APC (APC regulator of Wnt signaling pathway)
- AR (androgen receptor)
- ARAF (A-Raf proto-oncogene, serine/threonine kinase)
- ARID1A (AT-rich interaction domain 1A)
- ARID1B (AT-rich interaction domain 1B)
- ARID2 (AT-rich interaction domain 2)
- ASXL1 (ASXL transcriptional regulator 1)
- ATM (ATM serine/threonine kinase)
- ATR (ATR checkpoint kinase)
- ATRX (ATRX chromatin remodeler)
- AURKA (aurora kinase A)
- AURKB (aurora kinase B)
- AXIN1 (axin 1)
- AXIN2 (axin 2)
- AXL (AXL receptor tyrosine kinase)
- B2M (beta-2-microglobulin)
- BAP1 (BRCA1 associated deubiquitinase 1)
- BARD1 (BRCA1 associated RING domain 1)
- BCL2 (BCL2 apoptosis regulator)
- BCL2L1 (BCL2 like 1)
- BCOR (BCL6 corepressor)
- BLM (BLM RecQ like helicase)
- BMPR1A (bone morphogenetic protein receptor type 1A)
- BRAF (B-Raf proto-oncogene, serine/threonine kinase)
- BRCA1 (BRCA1 DNA repair associated)
- BRCA2 (BRCA2 DNA repair associated)
- BRD4 (bromodomain containing 4)
- BRINP3 (BMP/retinoic acid inducible neural specific 3)
- BRIP1 (BRCA1 interacting DNA helicase 1)
- BTK (Bruton tyrosine kinase)
- CARD11 (caspase recruitment domain family member 11)
- CASP8 (caspase 8)
- CBFB (core-binding factor subunit beta)
- CBL (Cbl proto-oncogene)
- CCND1 (cyclin D1)
- ERCC2 (ERCC excision repair 2, TFIIH core complex helicase subunit)
- ESR2 (estrogen receptor 2)
- ETS1 (ETS proto-oncogene 1, transcription factor)
- ETV1 (ETS variant transcription factor 1)
- ETV5 (ETS variant transcription factor 5)
- ETV6 (ETS variant transcription factor 6)
- EWSR1 (EWS RNA binding protein 1)
- EZR (ezrin)
- F8 (coagulation factor VIII)
- FAM131B (family with sequence similarity 131 member B)
- FAM135B (family with sequence similarity 135 member B)
- FAP (fibroblast activation protein alpha)
- FASLG (Fas ligand)
- FAT3 (FAT atypical cadherin 3)
- FAT4 (FAT atypical cadherin 4)
- FCGR1A (Fc gamma receptor Ia)
- FCGR1BP (Fc gamma receptor Ib, pseudogene)
- FCGR2A (Fc gamma receptor IIa)
- FCGR2B (Fc gamma receptor IIb)
- FCGR2C (Fc gamma receptor IIc (gene/pseudogene))
- FCGR3A (Fc gamma receptor IIIa)
- FCGR3B (Fc gamma receptor IIIb)
- FGF10 (fibroblast growth factor 10)
- FGF12 (fibroblast growth factor 12)
- FGF14 (fibroblast growth factor 14)
- FGF23 (fibroblast growth factor 23)
- FGF6 (fibroblast growth factor 6)
- FLI1 (Fli-1 proto-oncogene, ETS transcription factor)
- FLNC (filamin C)
- FMN2 (formin 2)
- FN1 (fibronectin 1)
- FNDC4 (fibronectin type III domain containing 4)
- FOXA2 (forkhead box A2)
- FOXO1 (forkhead box O1)
- FOXO3 (forkhead box O3)
- FOXQ1 (forkhead box Q1)
- FRMPD4 (FERM and PDZ domain containing 4)
- FUS (FUS DNA/RNA binding protein)
- TENT5C (terminal nucleotidyltransferase 5C)
